# regulation of developmental pigmentation (GO:0048070)

Organism: Rattus norvegicus
Source: miEAA, GO Annotations indirect mature

microRNAs (7):
rno-miR-1-3p, rno-miR-15b-5p, rno-miR-16-5p, rno-miR-221-3p, rno-miR-222-3p, rno-miR-24-3p, rno-miR-34a-5p
